ovarian cumulus expansion
Rattus norvegicus, Gene Ontology annotations

Increase in size of the cumulus surrounding the oocyte including change in morphology due to proliferation and dispersion of cumulus cells.

Identifier: GO:0001550
Parent terms: is a ovulation cycle process; is a developmental growth; part of antral ovarian follicle growth; part of fused antrum stage
Aspect: biological process
Evidence codes: IDA direct assay; IEA electronic annotation; ISO sequence orthology

Genes annotated directly (6):
- Bmp15 (bone morphogenetic protein 15): involved in, ISO
- Bmpr1b (bone morphogenetic protein receptor type 1B): involved in, ISO
- Ereg (epiregulin): involved in, IDA PMID:15459120
- Gdf9 (growth differentiation factor 9): involved in, ISO
- Ptx3 (pentraxin 3): acts upstream of or within, ISO
- Tnfaip6 (TNF alpha induced protein 6): involved in, IEA; ISO
